# ZBED6 (zinc finger BED-type containing 6)

Organism: Homo sapiens
Source: ChEA3 tissue library, brain
Content: genes co-expressed with the factor in samples of this tissue

Co-expressed genes (300):
MACF1, SOD2, CYP2C18, ADAM28, ANKRD26P2, MIPOL1, RPAP2, HNRNPA1P24, DST, ASTN2, RP11-822E23.3, AP000769.1, VPS13C, ATRX, RB1CC1, RP11-98L5.4, TFPI, ATP9B, NEDD4, TTN, WDPCP, NF1, BLOC1S6, SULT1B1, FRK,
BIRC6, FSIP2, KPNA5, SMG1, ATM, ARHGAP5, MAN2A1, TAOK1, CCDC144CP, BLTP1, MAB21L3, ANKRD36BP2, DMD, ZSCAN30, ARAP2, FAM241A, TMEM45A, SMG1P1, TBC1D8B, IBTK, ANKRD36, RINT1, SFT2D2, AL023806.1, ITPR2,
FRYL, EXOC6B, ZNF638, UBR5, RP11-62E14.2, DNAJC10, RALGAPA1, BIVM-ERCC5, TNIK, TMEM212, PCM1, CCDC144A, GOLGB1, PCDH9, HERC1, WDFY3, ADGRB3, MORC4, ERBIN, UBE3A, ALMS1, LRP1B, VPS13B, PEAK1, MYO9A,
RYR3, ARHGAP21, CHD9, FMNL2, NBEA, CAPRIN2, NOPCHAP1, CYSLTR1, MED13, SMG1P3, ZNF483, LRRC7, KIAA1328, FAT3, SYNE1, ADAM32, ARHGEF12, SACS, CFAP54, ZFYVE16, CPLANE1, DNAH7, VPS13D, LIFR, CFLAR,
NRSN1, FAM228B, HECTD1, LYST, ADAMTSL3, CCDC88A, KYNU, RABGAP1L, PTK2, ANKRD36C, DLG1, UGGT2, SETP10, RGPD8, PDE4DIP, MYCBP2, DZIP3, CEP192, HTN1, SZT2, NAV3, JMJD1C, NFAT5, GRIA2, RYR2,
REXO1L1P, UTRN, CEP350, CHD6, NR2C2, RAPGEF2, INTU, ATP10B, SHISA9, ANK2, TAS2R13, USP34, AKT3, CSMD3, KMT2C, ADD3, ZBTB20, PUS7L, EPHA6, B4GALNT2, ZMYM2, USP32, DDX6, UBR4, UBR3,
LUC7L2, KCNE4, XAF1, NTRK3, DPY19L2P1, ODF2L, PIK3C3, UNC80, TRPM7, SPTBN1, HYDIN2, NBAS, MDN1, ATP2B1, RELCH, FUT9, GXYLT1P3, ADGRL3, CFAP69, RANBP2, PDE1C, SPAG9, CCDC125, AFF4, SLC38A6,
ATXN1, ITSN2, PTPN4, DGKI, TIGD1, ZDBF2, AHCTF1, SNX13, OPHN1, ZYG11B, PLCG2, GUCY1A2, HOMER1, RALGAPB, TJP1, FBXO15, ANKRD36B, MPDZ, ITGAV, FTO, ASB3, ASH1L, TRIP12, USP33, SESN3,
MAGI2, ERCC6, SNX14, DNAH6, PIKFYVE, MYLK3, ROCK2, BAZ2B, CYB5R4, ZZZ3, ZNF471, DNAJB14, PREX2, STRN, RP11-124L9.2, SCN1A, FAM169A, BDP1, PCLO, SECISBP2L, AKAP11, DDX17, NDUFS1, MAP2, PCNX1,
CCDC144BP, PHC3, RASEF, MGA, VPS13A, DNAI3, ATP8A1, ZBTB38, DMXL1, MAN1A2, MRTFB, APOL4, USP53, RGPD6, ZNF460, CUL4B, RASA1, N4BP2L2, CDKL5, DOP1A, PPP1R9A, DMXL2, REL, DOCK4, DYNC2H1,
HIPK3, BTBD8, GRIN2B, KIF5B, CEP170, NRXN1, APC, EIF2AK2, HACE1, ZNF37BP, SMARCA2, CSMD1, IL6ST, TRIM22, DLG2, SPRED1, DOCK9, SNX18P3, LMO7, ZDHHC21, EPB41L2, SLC8A1, RP11-556G22.1, HECW2, TMEM132B,
SHPRH, CAMSAP2, RNF213, PPP1R12A, FMN1, PIK3C2A, CEP290, ERVW-1, C4orf50, ZNF37A, CDC42BPA, MYO5A, MATR3, CLIP1, SIPA1L1, AC010240.2, AC026348.1, CRYBG3, JMY, TTLL7, DNM1P47, TANC2, TRPS1, ABCC9, RP11-47I22.4
